multisystem inflammatory syndrome in children
Homo sapiens, Rat Genome Database disease ontology annotations

A Coronavirus infectious disease that is characterized by a patient aged less than 21 years with fever, laboratory evidence of inflammation, and evidence of clinically severe illness requiring hospitalization, with multisystem organ involvement (cardiovascular, dermatologic, gastrointestinal, hematologic, neurologic, renal, or respiratory) who tested positive for SARS-CoV-2 or had exposure to COVID-19.

Identifier: DOID:0080711
Synonyms: MIS-C; multisystem inflammatory disorder in children and adolescents; paediatric inflammatory multisystemic syndrome
Parent terms: is a Coronavirus infectious disease
Evidence codes: IAGP association of genotype and phenotype

Genes annotated directly (3):
- IFIH1 (interferon induced with helicase C domain 1): IAGP from ClinVar PMID:25741868
- TLR3 (toll like receptor 3): IAGP from ClinVar PMID:25741868
- TRAF3 (TNF receptor associated factor 3): IAGP from ClinVar PMID:28492532

Genes annotated directly: IAGP from ClinVar (13):
- IFNA21 (interferon alpha 21)
- IFNB1 (interferon beta 1)
- IFI44 (interferon induced protein 44)
- CD163 (CD163 molecule)
- IFNA6 (interferon alpha 6)
- IRF3 (interferon regulatory factor 3)
- IFNA4 (interferon alpha 4)
- NLRP2 (NLR family pyrin domain containing 2)
- TLR6 (toll like receptor 6)
- IFI44L (interferon induced protein 44 like)
- IL22RA2 (interleukin 22 receptor subunit alpha 2)
- LY9 (lymphocyte antigen 9)
- TRIM69 (tripartite motif containing 69)
